Organism: Homo sapiens
Source: miEAA, miRPathDB GO Cellular component mature

microRNAs (1):
- hsa-let-7a-5p

microRNA set: SAGA-type complex
